Mirounga angustirostris: curated Gene Ontology annotations
Source: UniProt-GOA
Evidence codes: ISS sequence or structural similarity

cytoplasm (cellular component, GO:0005737)
- SRY (Sex-determining region Y protein): located in, ISS

early endosome (cellular component, GO:0005769)
- APOA5 (Apolipoprotein A-V): located in, ISS

extracellular region (cellular component, GO:0005576)
- APOA1 (Apolipoprotein A-I): located in, ISS
- APOC2 (Apolipoprotein C-II): located in, ISS
- APOA5: located in, ISS
- APOA4 (Apolipoprotein A-IV): located in, ISS
- APOA2 (Apolipoprotein A-II): located in, ISS
- APOC3 (Apolipoprotein C-III): located in, ISS
- APOC1 (Apolipoprotein C-I): located in, ISS

late endosome (cellular component, GO:0005770)
- APOA5: located in, ISS

mitochondrial inner membrane (cellular component, GO:0005743)
- MT-ND4L (NADH-ubiquinone oxidoreductase chain 4L): located in, ISS
- MT-CYB (Cytochrome b): located in, ISS

nuclear speck (cellular component, GO:0016607)
- SRY: located in, ISS

nucleus (cellular component, GO:0005634)
- SRY: located in, ISS

respiratory chain complex I (cellular component, GO:0045271)
- MT-ND4L: part of, ISS

NADH dehydrogenase (ubiquinone) activity (molecular function, GO:0008137)
- MT-ND4L: enables, ISS

protein homodimerization activity (molecular function, GO:0042803)
- APOA1: enables, ISS

absorption of visible light (biological process, GO:0016038)
- Q864C3 (Rhodopsin): involved in, ISS

necroptotic signaling pathway (biological process, GO:0097527)
- TNF (Tumor necrosis factor): involved in, ISS
